GO term: glycosyltransferase activity
Species: Escherichia coli K-12
Database: Gene Ontology annotations
Description: Catalysis of the transfer of a glycosyl group from one compound (donor) to another (acceptor).
Identifier: GO:0016757
Synonyms: transferase activity, transferring glycosyl groups; transglycosidase activity; transglycosylase activity
Parent terms: is a transferase activity
Child terms with annotated genes: UDP-glycosyltransferase activity (15); O-antigen ligase activity (1); lipopolysaccharide heptosyltransferase activity (4); phosphatidylglycerol-prolipoprotein diacylglyceryl transferase activity (1); hexosyltransferase activity (34); pentosyltransferase activity (24); Kdo transferase activity (2); S-adenosylmethionine:tRNA ribosyltransferase-isomerase activity (1)
Aspect: molecular function
Evidence codes: IBA biological aspect of ancestor; IDA direct assay; IEA electronic annotation; IMP mutant phenotype; ISM sequence model

Genes annotated directly (7):
- nfrB (cyclic di-3',5'-guanylate-activated glycosyltransferase): enables, ISM PMID:34903052
- purF (amidophosphoribosyltransferase): enables, IDA PMID:7037784
- waaG (lipopolysaccharide glucosyltransferase I): enables, IEA; IBA
- waaL (O-antigen ligase): enables, IMP PMID:17227761; IBA
- wbbK (putative glycosyltransferase WbbK): enables, IEA; IBA
- wcaA (UDP-glucuronate:2-O-Ac-beta-D-Gal-(1->3)-alpha-L-Fuc-(1->4)-2/3-O-Ac-alpha-L-Fuc-(1->3)-beta-D-Glc-PP-Und beta-(1,3)-glucuronosyltransferase): enables, IBA
- wcaL (putative colanic acid biosynthesis glycosyl transferase WcaL): enables, IEA; IBA

Genes annotated directly: enables, IEA (16):
- wcaC (colanic acid biosynthesis galactosyltransferase WcaC)
- waaO (UDP-D-glucose:(glucosyl)LPS alpha-1,3-glucosyltransferase)
- waaA (KDO transferase)
- waaJ (UDP-glucose:(glucosyl)LPS alpha-1,2-glucosyltransferase)
- waaC (ADP-heptose:LPS heptosyltransferase 1)
- ycjT (kojibiose phosphorylase)
- arnT (lipid IVA 4-amino-4-deoxy-L-arabinosyltransferase)
- trpD (anthranilate synthase subunit TrpD)
- deoA (thymidine phosphorylase)
- wcaI (colanic acid biosynthesis fucosyltransferase WcaI)
- waaB (UDP-D-galactose:(glucosyl)lipopolysaccharide-1,6-D-galactosyltransferase)
- waaF (ADP-heptose--LPS heptosyltransferase 2)
- waaU (putative ADP-heptose:LPS heptosyltransferase 4)
- glgA (glycogen synthase)
- arnC (undecaprenyl-phosphate 4-deoxy-4-formamido-L-arabinose transferase)
- waaQ (lipopolysaccharide core heptosyltransferase 3)

Further genes annotated to more specific terms (44):
- waaZ (lipopolysaccharide core biosynthesis protein WaaZ)
- gpt (xanthine-guanine phsophoribosyltransferase)
- mrdB (peptidoglycan glycosyltransferase MrdB)
- hisH (imidazole glycerol phosphate synthase subunit HisH)
- ybiB (nonspecific DNA-binding protein YbiB)
- bcsA (cellulose synthase catalytic subunit)
- nadC (quinolinate phosphoribosyltransferase (decarboxylating))
- tgt (tRNA-guanine transglycosylase)
- ftsI (peptidoglycan DD-transpeptidase FtsI)
- kptA (RNA 2'-phosphotransferase)
- wcaE (GDP-Fuc:2/3-O-Ac-alpha-L-Fuc-(1->3)-alpha-D-Glc-PP-Und alpha-(1,4)-fucosyltransferase)
- lgt (phosphatidylglycerol--prolipoprotein diacylglyceryl transferase)
- PBP1Balpha
- cobT (nicotinate-nucleotide--dimethylbenzimidazole phosphoribosyltransferase)
- glgP (glycogen phosphorylase)
- ppnP (nucleoside phosphorylase PpnP)
- malP (maltodextrin phosphorylase)
- otsA (trehalose-6-phosphate synthase)
- yfiH (purine nucleoside phosphorylase YfiH)
- ycjM (glucosylglycerate phosphorylase)
- waaH (UDP-glucuronate:LPS(HepIII) glycosyltransferase)
- hisF (imidazole glycerol phosphate synthase subunit HisF)
- lpxB (lipid A disaccharide synthase)
- glgB (1,4-alpha-glucan branching enzyme)
- udp (uridine phosphorylase)
- mtgA (peptidoglycan glycosyltransferase MtgA)
- rffM (UDP-N-acetyl-D-mannosaminuronic acid transferase)
- murG (N-acetylglucosaminyl transferase)
- apt (adenine phosphoribosyltransferase)
- mrcA (peptidoglycan glycosyltransferase/peptidoglycan DD-transpeptidase MrcA)
- pyrE (orotate phosphoribosyltransferase)
- ftsW (peptidoglycan glycosyltransferase FtsW)
- upp (uracil phosphoribosyltransferase)
- malQ (4-alpha-glucanotransferase)
- pbpC (peptidoglycan glycosyltransferase PbpC)
- wbbI (beta-1,6-galactofuranosyltransferase WbbI)
- pgaC (poly-N-acetyl-D-glucosamine synthase subunit PgaC)
- xapA (xanthosine phosphorylase)
- hisG (ATP phosphoribosyltransferase)
- wecF (TDP-N-acetylfucosamine:lipid II N-acetylfucosaminyltransferase)
- queA (tRNA preQ1(34) S-adenosylmethionine ribosyltransferase-isomerase)
- opgH (osmoregulated periplasmic glucans biosynthesis protein H)
- deoD (purine nucleoside phosphorylase)
- hpt (hypoxanthine phosphoribosyltransferase)
